Gene set: sh2
Species: Homo sapiens
Database: Harmonizome dataset GeneRIF Biological Term Annotations
Set type: biological term
Association: gene-biological term associations from literature-supported statements describing functions of genes
Measurement: association by literature curation

Genes (88):
- ABI1 (abl interactor 1)
- ABL1 (ABL proto-oncogene 1, non-receptor tyrosine kinase)
- APP (amyloid beta precursor protein)
- BCAR3 (BCAR3 adaptor protein, NSP family member)
- BTK (Bruton tyrosine kinase)
- CACNA1C (calcium voltage-gated channel subunit alpha1 C)
- CBL (Cbl proto-oncogene)
- CD19 (CD19 molecule)
- CD247 (CD247 molecule)
- CDH1 (cadherin 1)
- CISH (cytokine inducible SH2 containing protein)
- CLEC1B (C-type lectin domain family 1 member B)
- CR2 (complement C3d receptor 2)
- CRK (CRK proto-oncogene, adaptor protein)
- CRKL (CRK like proto-oncogene, adaptor protein)
- CSK (C-terminal Src kinase)
- CXCR4 (C-X-C motif chemokine receptor 4)
- DCD (dermcidin)
- DLC1 (DLC1 Rho GTPase activating protein)
- EFNB2 (ephrin B2)
- EGF (epidermal growth factor)
- EGFR (epidermal growth factor receptor)
- EPHA2 (EPH receptor A2)
- ERBB2 (erb-b2 receptor tyrosine kinase 2)
- EZR (ezrin)
- FCER1G (Fc epsilon receptor Ig)
- FES (FES proto-oncogene, tyrosine kinase)
- FRK (fyn related Src family tyrosine kinase)
- FYN (FYN proto-oncogene, Src family tyrosine kinase)
- GAB2 (GRB2 associated binding protein 2)
- GRB2 (growth factor receptor bound protein 2)
- GRB7 (growth factor receptor bound protein 7)
- GUCY2C (guanylate cyclase 2C)
- HCK (HCK proto-oncogene, Src family tyrosine kinase)
- HSH2D (hematopoietic SH2 domain containing)
- IFNAR1 (interferon alpha and beta receptor subunit 1)
- IFNG (interferon gamma)
- INPPL1 (inositol polyphosphate phosphatase like 1)
- ITK (IL2 inducible T cell kinase)
- ITSN1 (intersectin 1)
- ITSN2 (intersectin 2)
- JAK1 (Janus kinase 1)
- JAK3 (Janus kinase 3)
- KIT (KIT proto-oncogene, receptor tyrosine kinase)
- LAT (linker for activation of T cells)
- LCK (LCK proto-oncogene, Src family tyrosine kinase)
- LCP2 (lymphocyte cytosolic protein 2)
- LEPR (leptin receptor)
- MATK (megakaryocyte-associated tyrosine kinase)
- NCK1 (NCK adaptor protein 1)
- NCK2 (NCK adaptor protein 2)
- NEWENTRY
- NFATC2 (nuclear factor of activated T cells 2)
- NPHS1 (NPHS1 adhesion molecule, nephrin)
- NTRK3 (neurotrophic receptor tyrosine kinase 3)
- PAG1 (phosphoprotein membrane anchor with glycosphingolipid microdomains 1)
- PIK3R1 (phosphoinositide-3-kinase regulatory subunit 1)
- PIK3R2 (phosphoinositide-3-kinase regulatory subunit 2)
- PLCG1 (phospholipase C gamma 1)
- PLD2 (phospholipase D2)
- PLXNB1 (plexin B1)
- PTK2 (protein tyrosine kinase 2)
- PTK6 (protein tyrosine kinase 6)
- PTPN11 (protein tyrosine phosphatase non-receptor type 11)
- PTPN12 (protein tyrosine phosphatase non-receptor type 12)
- PTPN22 (protein tyrosine phosphatase non-receptor type 22)
- PTPN6 (protein tyrosine phosphatase non-receptor type 6)
- PTPRC (protein tyrosine phosphatase receptor type C)
- SEMA4D (semaphorin 4D)
- SH2B3 (SH2B adaptor protein 3)
- SH2D1A (SH2 domain containing 1A)
- SH3BP2 (SH3 domain binding protein 2)
- SHC1 (SHC adaptor protein 1)
- SHC4 (SHC adaptor protein 4)
- SIGLEC7 (sialic acid binding Ig like lectin 7)
- SLA2 (Src like adaptor 2)
- SOCS1 (suppressor of cytokine signaling 1)
- SOS1 (SOS Ras/Rac guanine nucleotide exchange factor 1)
- SRC (SRC proto-oncogene, non-receptor tyrosine kinase)
- STAT1 (signal transducer and activator of transcription 1)
- STAT3 (signal transducer and activator of transcription 3)
- STAT5B (signal transducer and activator of transcription 5B)
- SYK (spleen associated tyrosine kinase)
- TNS2 (tensin 2)
- TNS4 (tensin 4)
- TYK2 (tyrosine kinase 2)
- USP25 (ubiquitin specific peptidase 25)
- VAV1 (vav guanine nucleotide exchange factor 1)
